melanocyte adhesion
Bos taurus, Gene Ontology annotations

The attachment of a melanocyte to another cell via adhesion molecules.

Identifier: GO:0097326
Parent terms: is a epithelial cell-cell adhesion
Aspect: biological process
Evidence codes: ISS sequence or structural similarity

Genes annotated directly (1):
- KIT (KIT proto-oncogene, receptor tyrosine kinase): involved in, ISS
